PMC6547541-13059 2019 1713 MOESM2 ESM.xlsx-PageRank UP-Unnamed 27
Homo sapiens, Enrichr library Rummagene signatures

Study: PMC6547541
Set type: gene sets mined from supplementary tables of open-access papers
Resource: https://rummagene.com/

Labelled up (61):
- ENG (endoglin)
- FOXP4 (forkhead box P4)
- HAND2 (heart and neural crest derivatives expressed 2)
- INSM1 (INSM transcriptional repressor 1)
- LARP1 (La ribonucleoprotein 1, translational regulator)
- LDB2 (LIM domain binding 2)
- LGALS9 (galectin 9)
- LGALS9B (galectin 9B)
- LGALS9C (galectin 9C)
- MAGEL2 (MAGE family member L2)
- MAP2K5 (mitogen-activated protein kinase kinase 5)
- MAPK8IP1 (mitogen-activated protein kinase 8 interacting protein 1)
- MEF2C (myocyte enhancer factor 2C)
- MLXIPL (MLX interacting protein like)
- NCK2 (NCK adaptor protein 2)
- NDN (necdin, MAGE family member)
- NDUFA13 (NADH:ubiquinone oxidoreductase subunit A13)
- NEUROD1 (neuronal differentiation 1)
- NGF (nerve growth factor)
- NKX2-2 (NK2 homeobox 2)
- NR6A1 (nuclear receptor subfamily 6 group A member 1)
- NRARP (NOTCH regulated ankyrin repeat protein)
- PAX6 (paired box 6)
- PF4 (platelet factor 4)
- PF4V1 (platelet factor 4 variant 1)
- PHB2 (prohibitin 2)
- PHF1 (PHD finger protein 1)
- PHGDH (phosphoglycerate dehydrogenase)
- PIK3R2 (phosphoinositide-3-kinase regulatory subunit 2)
- POU2F3 (POU class 2 homeobox 3)
- PPP1CA (protein phosphatase 1 catalytic subunit alpha)
- PRKACA (protein kinase cAMP-activated catalytic subunit alpha)
- PSMB5 (proteasome 20S subunit beta 5)
- PSMC2 (proteasome 26S subunit, ATPase 2)
- RFX8 (regulatory factor X8)
- RGMA (repulsive guidance molecule BMP co-receptor a)
- RORB (RAR related orphan receptor B)
- RPS6KA5 (ribosomal protein S6 kinase A5)
- SERPINE2 (serpin family E member 2)
- SLC38A3 (solute carrier family 38 member 3)
- SLIT3 (slit guidance ligand 3)
- SRF (serum response factor)
- STK40 (serine/threonine kinase 40)
- SUSD4 (sushi domain containing 4)
- TAF9 (TATA-box binding protein associated factor 9)
- TBL1X (transducin beta like 1 X-linked)
- TBL1Y (transducin beta like 1 Y-linked)
- TCF21 (transcription factor 21)
- TCF7 (transcription factor 7)
- TEAD3 (TEA domain transcription factor 3)
- TLR4 (toll like receptor 4)
- TMSB4X (thymosin beta 4 X-linked)
- TRIM6 (tripartite motif containing 6)
- TRIP6 (thyroid hormone receptor interactor 6)
- TSPYL2 (TSPY like 2)
- TWIST1 (twist family bHLH transcription factor 1)
- TXK (TXK tyrosine kinase)
- USP2 (ubiquitin specific peptidase 2)
- VWC2L (von Willebrand factor C domain containing 2 like)
- ZFHX4 (zinc finger homeobox 4)
- ZNF697 (zinc finger protein 697)
